Set: Epithelial Cell Lacrimal Gland Mouse
Species: Mus musculus
Database: Enrichr library CellMarker 2024
Set type: marker genes of a cell type
Resource: http://bio-bigdata.hrbmu.edu.cn/CellMarker/

Genes (17):
Cited4, Cldn10, Cldn3, Crabp2, Fxyd3, Kcnn4, Krt14, Krt15, Krt18, Krt8, Pip, Mia, Phyh, Pkm, Runx1, Scgb2b2, Wfdc1
